Organism: Homo sapiens
Source: miEAA, miRTarBase mature

microRNAs (1):
- hsa-miR-1-3p

microRNA set: TPSD1
